Organism: Homo sapiens
Source: Harmonizome dataset Klijn et al., Nat. Biotechnol., 2015 Cell Line Gene Expression Profiles
Set type: cell line
Association: gene-cell line associations by differential expression of gene across cell lines
Measurement: gene expression by RNA-seq

High expression (784):
NATD1, SMCR8, DRG2, DGCR6L, RTL10, MOSPD2, GID4, ZNF646, UBE2L3, ZNF18, ARMC5, YY2, MAP2K4, ZNF286A, ATPAF2, MED9, LLGL1, RAI1, TVP23C, DRC3, CTPS2, SLC5A2, SLC5A10, RBBP7, KAT8,
YDJC, SYAP1, STX4, LOC100286925, RUSF1, ELAC2, MBTPS2, MIEF2, MEIS3, NYNRIN, MAPK1, BCKDK, PEMT, FLII, ZDHHC8, TVP23B, USP22, LOC100507131, TOM1L2, TOP3B, TVP23C-CDRT4, SACK1G, ZNF668, PDHA1, TRNT1,
CDRT4, FANCB, COPS3, PPIL2, COX10, FBXL19-AS1, SEPTIN5, IL11, SEPT5-GP1BB, FBXO24, NCOR1, AKAP10, MAPK7, ZSWIM7, TBX1, EPN2, TOP3A, FOXO3B, PIGL, ULK2, TRMT2A, MYRF, NKAP, GNB1L, TGFB1I1,
EIF1AX, ZFX, CA5BP1, ULBP2, RANBP1, PRPSAP2, HIC2, COMT, PPM1F, CAMK2A, TMEM11, THAP7, SHMT1, FLCN, PI4KAP2, PI4KAP1, SEMA3F, SNORD49A, KLHL22, LZTR1, ZNF624, MIR4761, PRDX4, PHKA2, COL16A1,
KSR1, SCARF2, ZNF74, RTN4R, DGCR8, MED15, THAP7-AS1, TXLNG, SNORD49B, TXNRD2, GLIPR2, PI4KA, MPRIP, ALKBH5, SMS, PODNL1, LINC02693, PRG4, REPS2, MALSU1, DHRS7B, LRCH4, PYGM, TIAM2, MFAP2,
MMP24, SNAP29, MFAP4, LOC642852, PHKA2-AS1, PDLIM7, FHL1, SYNPO, MAP3K15, TMEM88, ASB3, SPECC1, ARFGAP1, GPR75-ASB3, DNMT3A, GTPBP8, RPS6KA3, DACT3, VKORC1, ULBP3, ZRSR2, NECTIN2, CRELD1, DDB1, WNT2B,
SH3PXD2A, MYH3, SCML1, LOC100506548, APLP1, TANGO2, SEPTIN8, PIGA, NFATC4, DUSP1, KLHL15, NT5M, FAM131B, JADE2, NUAK1, C5orf34, B9D1, PALM, ERCC3, FLNC, ARHGAP44, RUSC2, CRBN, CRKL, CEMIP2,
SSC4D, TBC1D10B, DBN1, BCLAF3, ADSS1, UBB, SEC13, RHOB, ZNF629, TCEA2, HHAT, PRSS53, SCO1, ACOT9, CA11, SBSPON, YPEL1, TPM1, SLC7A7, SPSB1, PLD3, RPL26L1, CDK18, IQUB, MIR1306,
KIAA1191, UCKL1-AS1, COL5A1, RAB12, CCDC81, NDST1, MCTS1, MYL12A, TMEM132A, FSTL3, STX1B, SNHG29, WSB1, CNN1, UCKL1, COL4A2, SNORD65, DYNC2LI1, FZD1, UNC13D, TBX10, SDHAF2, C1orf198, TNNT1, SPATC1L,
CD2BP2, MXRA8, GJC2, PAIP1, SLC25A34, PLD6, RDH14, MAP2K3, TAOK2, PAX6, ASPNAT, IVNS1ABP, STRADB, ARSK, ISYNA1, ASPHD1, SSC5D, RNF40, ZNF281, FSTL1, PGRMC1, NT5C1B-RDH14, TRIM23, OGFRL1, TBP,
CRIPT, EIF2S3, CADM4, ARVCF, CRLS1, ZNF346, PCOLCE-AS1, LRRC41, WNT4, LBH, ARB2A, PDE5A, MTCH1, TNXB, STEEP1, PPP4C, PCOLCE, CHMP5, FBRS, FBXL9P, SPACA6, DYNLT4, B4GALT7, CCN2, C1orf53,
SC5D, SLFNL1, CSRNP1, GTF2H5, ENC1, MARK4, PFDN1, CDIPT, TUBB6, MYO15A, MEGF8, CILP2, SIMC1, WBP2, COL1A1, FAM174A, TCP11L1, TRIM6, COL2A1, LYPLAL1, RHOBTB1, LRIG3, CPLANE1, LSM3, EFNB2,
TOGARAM2, RANBP17, HEG1, TUFT1, CITED2, DNAJC22, CUL4B, ZNF362, ZNF286B, LOC401010, FRY, TMEM86B, PSMD10, HSPA2, PRPS1, UBE2E3, TAGLN, TRPC4AP, IWS1, SPARC, USP14, ZDHHC17, TEAD3, YIPF4, NYAP1,
GLS, FGF18, NEK7, STXBP5, SUGCT, FAM120B, CCDC86, UACA, TTYH1, HOXC6, ANKRD34A, L3MBTL3, YPEL5, UBE2A, FBXW11, ZNF689, DTX4, NDUFV2, MXRA7, NOAZFP, BTBD19, LINC00641, SOCS3, SIX5, DNAJC18,
LINC00294, CPSF7, RASGRP1, DAB2, ZNF512B, ZNF853, GADD45B, S100A13, DNAPTP3, SLC2A3, CDK5, KLC3, COL5A2, AP2A1, TAB3, LDLRAD4, LOC100507634, CRY2, SERPINH1, SDF2L1, DHX57, LOC100128979, HIVEP1, CCDC80, TMEM143,
EZR, SNRNP27, BDNF-AS, SAP25, MYBPC2, ACSL4, ACCS, CHMP1B, ALDH3A2, ARMCX3-AS1, VLDLR, HAGH, LASP1NB, MORF4L2-AS1, SETD1A, MAP3K2, SMU1, PDGFC, MIR611, WDR44, PRICKLE1, PINK1, FUS, GFOD3P, FABP3,
CEP43, STXBP5-AS1, HS6ST1, CALCOCO1, PIAS3, IRS2, RNASEH1, HSPA12A, KIF26B, PPM1H, PPME1, IGDCC4, HSF1, FBXO2, BMP4, FOXP4, LINC00174, VPS18, RNF44, DYNLT3, SEMA4F, POLR2D, PRR12, AMMECR1L, SCUBE3,
P3H4, PHEX, DNAJB5, DNAJC11, PCLO, DYRK1B, JPH3, FBXL5, GREB1L, TGFBR1, NPR2, EAF1, AFF4, EFEMP2, BTN2A1, TMEM109, TMEM258, TSPAN6, FKBP1B, CALD1, MMP15, VTA1, PLS3, RECK, TGFB1,
ARMCX3, MAP1A, GPSM1, SH3BP5, CRIM1, ADGRB2, LTBP1, SHARPIN, ANTXR1, ARHGEF18, PCNX1, PSME4, KIF22, CFAP36, RARS1, ARHGEF17, TNS1, PRSS8, PMP22, TNS2, NDUFB6, GALT, BMP6, FZD2, GRAMD1A,
PCAT6, CARNS1, MTA3, RTL8C, TRIM6-TRIM34, MPV17L2, TECTA, APOE, NDUFS4, MEST, TSPYL2, ADORA2B, XPC, TECPR2, TTC19, TRIM62, ARID3A, TSN, MYH7B, COQ8B, WNT3, MAP7D2, IGFBP2, NCOR2, FZD7,
BHLHE40, TCF7L1, CFAP221, FBXL19, BDNF, PGS1, ERMARD, CEP76, ZDBF2, LRP1, TTLL3, ZNF446, SHBG, SKIL, MN1, AKT1S1, SIM2, NPHP3, TINAGL1, NRBP1, SUPT7L, PRRC1, RBMS1, EFNA2, CDC34,
SLC4A1AP, STX16-NPEPL1, LMO4, PREPL, ODR4, DPF1, WLS, CUEDC2, IQCJ-SCHIP1, DRC2, AQP1, MRAS, ZNF467, LPIN2, CA5B, TMEM59L, SCHIP1, RPL37, PELO, LOX, NPEPL1, CAPN7, KLHL29, GOLGA7, VASN,
YIPF5, CAMSAP2, NIPSNAP3A, USP11, C4A, C4B, C4B_2, CETN3, RABAC1, IGF2BP1, FKBP7, TRIM17, PXDC1, NOD1, LOC441124, MYL12B, BMS1P20, NRP2, GNRHR2, HSPB6, PLEKHG3, MTR, THAP3, LOC692247, RBSN,
CALM2, TMEM237, TMEM242, SELENOW, DPH3, NFIX, TSPAN17, PRICKLE2, PHKG2, SRCAP, NUAK2, RAD18, OBSL1, NABP1, FBXL12, PTPRM, LINC01347, SEMA4C, ARID1B, MIR1914, BCL7C, ERCC6, IFT54, SLC38A9, NDUFA11,
MIR4641, ACYP2, ST3GAL1, LAMA5, NKIRAS2, FGF2, BTRC, DNAAF9, RBM8A, SLC13A3, DNAJB14, OSBP, TMEM181, FBN1, RGL1, NKRF, SCYL1, FKBP14, SPEG, ZNF839, TPM2, CFAP410, LDB1, BCAM, DPY30,
CLIP3, NEO1, TESK1, VASH1, PPIL4, COL18A1, IRAG1, EHD2, TSLIG3A, COL12A1, METTL6, RASL11B, STAMBP, PLXND1, TEAD2, ADARB1, ERF, PNPT1, SIN3B, CSNK1D, PSKH1, POFUT2, GARRE1, LCTL, STAG3,
ALDH16A1, WFS1, GNAI1, DICER1, LOC100133039, ERLEC1, CDK7, FAM193B, LRFN1, CD55, BEX3, TRIM44, CROCC, ARF4, LOC654342, ATRX, MYH10, KBTBD3, FAM228B, FEN1, ASB6, FHDC1, LOC731605, ARL16, ELF4,
TRIM41, ROGDI, AASDHPPT, RASGRF2, TMED1, RIMOC1, YJEFN3, PANK3, CCDC127, MIR2277, DMWD, BOC, FHL3, ADAMTS7, FUT2BP, ANKRD52, KLHL9, ZNF513, SNORA7A, ZSWIM6, ATOSB, SPRY1, IQSEC1, FBXW4, ABHD8,
NCF2, NISCH, DLX4, AVEN, CDR2L, ZFHX2, LMNTD2, FBXO17, RPL36A, NTAQ1, MAGED1, PFDN4, PEX7, SLIT2, LRRC17, NUMBL, TSC22D2, RAD1, FKRP, COBLL1, CDK14, GDPD5, PANK4, TLR1, CHN1,
CIDECP1, DGKQ, GINM1, ACE, PLAA, HOXA-AS3, SAP30BP, SPTB, GPR179, CTSV, MRC2, FSCN1, GALNT1, SSPOP, TGIF1, HDAC11, CCDC85C, QKI, TMEM191A, PSD, PAK4, PCED1A, SKP2, NCKAP5L, HSPB1,
DCAF15, LMTK3, MRPL55, THUMPD3, GLUL, BBS12, C6orf120, NAPG, TTC33, LOC100128653, DEF8, NIPBL, RAB5A, GPX8, SLC4A2, EPB41L5, RPUSD3, ADGRA2, TCOF1, WTIP, WIPI2, CCDC121, MIR4749, ENAH, SMAD7,
ATP13A2, REXO2, TMEM219, RPS6KB2, LRRC74BNL, NUDT6, PDHB, BABAM1, PDE4D

Low expression (792):
UBC, ACYP1, ANKRD19P, LINS1, NCAPH2, BRWD3, GORAB, PLPBP, MANEA, DPM3, ISG20, DNASE2, ING2, PSME1, SCO2, SPCS3, CYP2R1, MIR3614, YY1AP1, CIAO3, TRIM25, DUSP10, LOC400590, NRAV, C4orf46,
UFSP2, CLN3, CDKN2AIP, ZNF484, TMEM79, LOC100510710, ETFDH, ABHD3, AMER1, CLCN3, NTAN1, POGK, NPRL3, SNX16, IPMK, DAP3, ARHGEF9, STUB1, COQ3, NFATC2IP, TRIM21, LOC100507412, POLR3K, RPS17, MTRES1,
CCDC191, LOC401068, CNPPD1, DDB2, DECR2, NAF1, FAR1, AGBL2, SMIM8, SNRNP25, DNALI1, GPHN, GBA1LP, REV3L, CEP162, MRPL28, MRPS14, ASB7, IRF2, LOC100294145, PITPNA-AS1, MED21, ZNF596, FAM227B, DDX11-AS1,
CPPED1, MYH15, INTS9, ZBTB3, PSME2, C17orf58, SIAH2, PARP6, PRIMPOL, TRAPPC2, USP31, FAM111A, SRP54-AS1, PPID, CFAP97, MCRIP2, C2CD5, LINC01278, AGPAT5, BCL6B, GBE1, HCN3, ALDH9A1, WEE2-AS1, SIGMAR1,
LOC389247, JMJD8, LOC100505549, SFMBT1, TRAPPC11, LYSET, HPF1, PPIP5K1, RWDD4, VAMP4, PPP6R2, CHKB-DT, TADA1, EPCIP-AS1, STAM2, GON4L, TM7SF3, PPP1R11, LOC100508782, H2BC7, TMA16, TMEM192, TBL1XR1, METTL26, PIGC,
RUSC1, TMEM223, SLC7A11-AS1, NLRX1, TPI1, DDT, OAS3, WDR76, SLC60A2, XPO7, CACYBP, HMGB2, STMP1, ETFBKMT, GPSM2, LINC00235, CHADL, NPIPB4, LRP2BP, PKLR, MIR555, THUMPD1, RAB40C, DDTL, LOC100134368,
ANKRD36BP1, RIT1, SFT2D2, DCST1, ZNF143, PYGO2, SCARNA10, SLCO3A1, ZBTB37, AZIN1, SP1, SSR2, MYD88, ATP6V1B2, INTS10, ZNF292, RBBP8, IQCK, RPUSD1, LOC646021, IFI30, NUP50, UBE3D, FBXO8, ZNF232,
SGF29, ACBD5, DONSON, ZNF253, XYLB, PCF11, CYB5R5, FRG1, TIPE1, H2AZ2, CYB5R4, STX8, METTL18, LHPP, SPCS2P4, SH3BP2, POFUT3, SNORA23, H2AC12, ZNF658, ADK, PLA2G4C, SNORD81, C6orf163, TMEM209,
CHMP7, CCDC25, ZNF367, GUSBP2, FAM81A, MCM4, CARMIL3, ZNF44, NAGA, TMEM168, SMIM7, LOC100506713, BDH1, GSR, ACTR5, SH3BGRL, FLT3LG, LOC100507258, TNFRSF14, ARF6, ZNF395, TSLIG3C, LINC00938, CSNK1G1, UPB1,
TAS2R68P, PSMB8-AS1, DEDD, LRRC37A2, RPL13P5, NDUFA9, PCM1, IFIH1, SCAMP3, PAQR4, ZFAND2B, CASP3, EPM2A, SLC29A1, DCLRE1C, MSLN, PIGV, NDUFS2, LRRC28, TINF2, LOH12CR2, PSMB8, ZNF101, SEC22A, EFCAB5,
DLEU1, GON7, FAM111B, ROM1, KATNIP, MIRLET7BHG, GTF2E2, ASH1L-AS1, C15orf40, GAPDH, ZNF563, RAB9A, MLKL, PIGN, ZSWIM9, MYH11, MOSMO, DKFZP586I1420, CNOT7, NAA50, LARGE1, LINC00847, CAB39L, SPSB2, TCF19,
LOC653739, KCTD9, PEX11A, C22orf39, LRRC34, ISOC1, OASL, AP3M2, GPS2, CRNDE, CBR4, SLC50A1, SLC68A1, ANKRD37, RAD51L3-RFFL, ABI1, SVBP, NMRK1, MRPL57, RPL23AP53, SNORD80, PPP2R3C, METTL16, RABGAP1L, RTN4IP1,
NEK2, PRR34-AS1, UBQLN4, SRRD, AEBP2, SCYL3, ABCA15P, TRIM35, PALB2, CFAP58, MAN1A1, ANGPTL6, CEP44, C22orf15, CASP8AP2, LDAF1, NRM, ZNF654, RASSF3, MSL2, PINX1, SLC39A3, LOC100288842, SLC15A2, MYNN,
DENND2D, CREBL2, ARHGAP12, GPBP1L1, NAMPT, NT5DC1, SLC2A13, EPC2, GPATCH4, AXIN1, LRRIQ3, MIR4707, TIFA, RNF185, CCDC134, CENPU, ZNF114, PTAFR, MIR1204, C2orf69, NDE1, DSTNP2, POP5, RPA1, SNHG21,
SLC35A1, ESCO2, USF3, MIR3658, NUP50-DT, PTGS1, HILPDA, DEPDC4, RHOT2, GUSBP4, LUC7L, ERI1, MCPH1, NABP2, GAS5-AS1, RAB37, PPP2R2A, USP50, ZNF384, BMI1, TNKS, RBBP6, NFIL3, ZNF100, TSPAN1,
ACSM3, CBX7, CNFN, DARS2, PCDHB9, AEN, SLC25A44, SORD, IFI35, TMEM70, LRRC37B, KAT7, LRCH3, LOC81691, TAP1, MAPK14, CYB561D1, ATG5, SKA3, DERA, CENPL, PIGW, TAOK3, NIT1, CTDNEP1,
PRPF40A, ZNF438, ANTKMT, LOC100507554, TMEM69, KLHL2, HYLS1, NEK9, GEMIN8, LMBRD1, MAK, MAK16, INTS4, PRR34, TMCO1, PSMB9, DEPDC5, SHFL, SNORD101, POMK, HMCES, TOB2, BATF2, PHF5A, GSDMD,
LOC283588, PDE8A, RC3H1, GSTM4, PTPMT1, EIF4EBP1, SIRT6, STAG1, BRCC3, TMEM107, TTI2, FIGNL1, ZC3H10, COMMD3-BMI1, GAREM1, HNRNPF, CCP110, MGST1, SATB1, LRRC37BP1, MCCC1, MIR4639, FAM76A, ZNF573, METTL9,
MPG, SURF2, MRPL48, VPS33B, PEX2, NMB, MLX, MSTO2P, BTN3A2, YWHAEP1, TYMP, TAPBPL, TM2D3, ATXN2L, PHF11, ZNF732, GBA1, WASH7P, BTN3A1, RNU7-1, ASCC3, M6PR, TBC1D22A, HLA-DOB, RBL1,
RPPH1, PROZ, RIF1, MIB1, KIF13B, BLZF1, RPL23AP82, CWC25, MIR4315-1, SLC7A11, TRIM36, MLLT10, PIERCE2, SMIM12, CDC42SE2, ERI2, CCT3, TNFRSF10A, HAS3, APOL6, TAP2, DDX39A, FBXL4, DCTN6, MT-TK,
LOC100507424, TMEM218, GJA9, CDKAL1, ZNF69, PLEKHA5, TMEM38B, EIF5AL1, CRLF3, PMF1, BAG4, BRAF, ZNF33B, EIF2B5, LOC153684, SCARNA2, AUTS2, SNW1, HAUS4, ZSCAN22, CRYBG3, MRPL50, TSGA10, METTL13, PMVK,
TBXAS1, LOC646214, FDXR, ADAM22, LINC01530, SLC25A37, RABEP1, RBFA, GAS5, KLHL20, MIS12, KBTBD4, RAD51AP1, CHCHD10, PGAP6, TGFA, CATSPER2, FAF1, RNF138P1, TCAIM, TCEANC, ZNF442, VPS37A, H4C5, TRAF3IP2-AS1,
HLA-DMA, ZBTB7A, TMEM39B, BORCS5, ZNF799, ASAH1, ERMAP, SYNCRIP, PATL2, SUDS3, CDCA3, CENPM, INTS6, SPIDR, GBP1, PARP12, LOC100287015, HSP90AB3P, GPR108, ADIPOR2, SLIRP-OT1, PTRH2, PMF1-BGLAP, MIR1244-1, SCART1,
ETNK1, ELP3, PHC1, MIR3940, ZXDA, FLOT1, RFFL, EEF2K, DCAF11, LOC100335030, EIF3D, RPS6KA5, ARL6IP6, MTPAP, ABHD17C, PSMC5, DDIT4, MBOAT1, RP9, CHRNA5, CIMAP1B, DHX58, RAD51D, UPF2, NCSTN,
VWA5A, SLC39A14, SMAP2, KRTCAP2, VEZF1, CCDC47, LYSMD2, LINC-PINT, E2F8, VEGFA, LYRM1, MOB3C, POLE2, MID1IP1, ARSA, NR1I3, GDPGP1, TICAM1, TNFSF12-TNFSF13, UBE2MP1, ASH1L, HMGXB4, KAT5, SMYD4, IMP3,
RGL3, LRRC58, ASB8, PRIM1, LOC100506562, ETFB, GTF2IRD1P1, LOC100505666, DPH6, DAXX, TOMM20L, TRAF2, PIN4P1, MIR1244-2, DENND11, CFAP70, DHFR2, EED, MBD4, PRPS2, PDSS2, VMA21, RUSC1-AS1, ZNF322, IPO8,
CEP70, ATF6B, SEMA6A, POU2F1, HLA-C, PIGQ, PYROXD1, H2AC20, NUDT3, TFCP2, TRIM4, RPF2, ZNF587B, SNORD98, STAU2, FBXO7, CFAP96, SCAMP1-AS1, CYB561, CRYGS, SLC22A1, NEIL3, RBMXL1, PFKFB3, DHRS13,
METTL23, SUCO, DOCK3, MIR922, LDHD, KNOP1, PRKX, LYRM2, MIER1, COQ2, LOC389906, LARP4B, ETFRF1, WDR90, WBP4, SYNE2, TEX9, PHF3, SNX11, GNA13, MIPEPP3, CHKB, MRPS35, ZNF763, RABL2B,
WWP1, ATF1, PPIL6, GCSHP3, RBMX2, BIN3, TSPO, MRPL45P2, NPIPB11, FAM110A, USP37, ZNF91, FOXJ3, RBM17, METTL2B, SAC3D1, IBTK, CFAP61, LOC645405, MIR3615, MMS22L, ZDHHC6, WRN, MEIG1, B2M,
LOC100129216, FERRY3, MYLIP, SLA2, XPNPEP3, MRAP, PAXIP1-AS2, CDCA2, CISD1, COX20, TMEM186, EML3, MTF1, GALK2, BGLAP, CCDC175, NPC1L1, TMED10P1, ZNF544, SNORD118, MIR1178, LAMTOR2, NT5C3A, ACTL6A, YBEY,
TAS2R20, MRPL46, PCLAF, MOB3A, LOC100289092, SCARNA12, UNC45A, NEK1, MAP3K13, SF3A1, UTP18, ONECUT2, REEP4, KIN, SPRYD4, LDLRAD1, KIAA1328, CD27, TEFM, C2orf42, TMEM53, R3HCC1, LOC283788, OFD1, HERC6,
CIPC, CDKN1B, AKNA, BARD1, FLVCR1-DT, ENOX2, LINC00987, SEMA4B, FRRS1, CYP4V2, WAC, SLC16A14, POLR2H, DPY19L1P1, LPCAT3, ARMC10, UBR7

Gene set: SNU-182
